Organism: Homo sapiens
Source: miEAA, miRTarBase mature

microRNAs (1):
- hsa-miR-124-3p

microRNA set: UGT1A10
